# positive regulation of translational initiation in response to starvation

Organism: Saccharomyces cerevisiae S288C
Source: Gene Ontology annotations
Aspect: biological process
Evidence codes: IDA direct assay; IMP mutant phenotype

Any process that activates or increases the frequency, rate or extent of translation initiation, as a result of deprivation of nourishment.

Genes annotated directly (3):
- GCN1 (Gcn1p): involved in, IDA PMID:8497269; IDA PMID:9234705
- GCN2 (serine/threonine-protein kinase GCN2): involved in, IDA PMID:1739968; IMP PMID:7621831; IDA PMID:7623840
- GCN20 (putative AAA family ATPase GCN20): involved in, IMP PMID:7621831; IDA PMID:9234705

Identifier: GO:0071264
Synonyms: positive regulation of translational initiation in response to nutrient starvation; up regulation of translation initiation in response to starvation; up-regulation of translation initiation in response to starvation; upregulation of translation initiation in response to starvation
Parent terms: is a positive regulation of translation in response to stress; is a positive regulation of translational initiation in response to stress; is a regulation of translational initiation in response to starvation
